Relations of Homo sapiens SCAF4 in curated interaction databases, through Pathway Commons

SCAF4 interacts with ACTC1 (BioGRID) [PMID 30890647]; ATF1 (BioGRID) [PMID 35271311]; BAP1 (BioGRID) [PMID 35446349]; BARD1 (BioGRID) [PMID 22990118]; C9orf78 (BioGRID) [PMID 35241646]; CCNB2 (IntAct/BioGRID) [PMID 26496610]; CDK12 (BioGRID) [PMID 26344197]; CELF1 (BioGRID) [PMID 29395067]; CFAP141 (BioGRID) [PMID 33961781]; CHCHD2 (BioGRID) [PMID 33961781]; CLEC3A (BioGRID) [PMID 33961781]; COA7 (BioGRID) [PMID 22939629]; CPSF6 (BioGRID) [PMID 35271311]; DDA1 (BioGRID) [PMID 37689310]; EED (BioGRID) [PMID 24457600]; ELAVL1 (BioGRID) [PMID 19322201, 29395067]; EP300 (BioGRID) [PMID 33742100]; ESR1 (IntAct/BioGRID) [PMID 31527615]; ESR2 (BioGRID) [PMID 29509190]; FGF13 (BioGRID) [PMID 33961781]; FUS (BioGRID) [PMID 35271311]; GAGE5 (BioGRID) [PMID 33961781]; GATA3 (IntAct/BioGRID) [PMID 35140242]; GPN1 (BioGRID) [PMID 24981860]; H2AB2 (BioGRID) [PMID 33961781].
SCAF4 interacts with H2AB3 (BioGRID) [PMID 33961781]; H2BC21 (BioGRID) [PMID 35271311]; H4C1 (BioGRID) [PMID 30804502]; H4C11 (BioGRID) [PMID 30804502]; H4C12 (BioGRID) [PMID 30804502]; H4C13 (BioGRID) [PMID 30804502]; H4C14 (BioGRID) [PMID 30804502]; H4C15 (BioGRID) [PMID 30804502]; H4C16 (BioGRID) [PMID 30804502]; H4C2 (BioGRID) [PMID 30804502]; H4C3 (BioGRID) [PMID 30804502]; H4C4 (BioGRID) [PMID 30804502]; H4C5 (BioGRID) [PMID 30804502]; H4C6 (BioGRID) [PMID 30804502]; H4C8 (BioGRID) [PMID 30804502]; H4C9 (BioGRID) [PMID 30804502]; HDLBP (BioGRID) [PMID 36244648]; HLX (IntAct/BioGRID) [PMID 28514442, 33961781]; HNRNPA1 (BioGRID) [PMID 34079125]; JMJD6 (IntAct/BioGRID) [PMID 28514442, 33961781]; KLHL22 (BioGRID) [PMID 33961781]; LARP7 (IntAct) [PMID 18281698]; LIN28A (IntAct) [PMID 34816099]; LUC7L (IntAct/BioGRID) [PMID 26186194, 28514442, 33961781]; MAGEB2 (BioGRID) [PMID 33961781].
SCAF4 interacts with MED1 (BioGRID) [PMID 24981860]; MED10 (BioGRID) [PMID 24981860]; MED14 (BioGRID) [PMID 24981860]; MED17 (BioGRID) [PMID 24981860]; MED19 (BioGRID) [PMID 24981860]; MED20 (BioGRID) [PMID 24981860]; MED21 (BioGRID) [PMID 24981860]; MED26 (BioGRID) [PMID 24981860]; MED27 (BioGRID) [PMID 24981860]; MED28 (BioGRID) [PMID 24981860]; MED4 (BioGRID) [PMID 24981860]; MED6 (BioGRID) [PMID 24981860]; MED8 (BioGRID) [PMID 24981860]; MMS19 (BioGRID) [PMID 22678362]; MTDH (IntAct/BioGRID) [PMID 34591612]; MYC (BioGRID) [PMID 30415952]; MYZAP (BioGRID) [PMID 24981860]; NAA40 (BioGRID) [PMID 33916271]; OBSL1 (BioGRID) [PMID 24711643]; OXCT1 (BioGRID) [PMID 22939629]; PLAUR (BioGRID) [PMID 22939629]; PLEKHA4 (BioGRID) [PMID 31091453]; POLR2A (BioGRID) [PMID 24981860]; POLR2B (BioGRID) [PMID 24981860]; POLR2C (BioGRID) [PMID 24981860, 34079125].
SCAF4 interacts with POLR2D (IntAct/BioGRID) [PMID 24981860]; POLR2E (IntAct/BioGRID) [PMID 24981860]; POLR2F (BioGRID) [PMID 24981860]; POLR2G (BioGRID) [PMID 24981860]; POLR2H (BioGRID) [PMID 24981860]; POLR2I (BioGRID) [PMID 24981860]; POLR2J (BioGRID) [PMID 24981860, 33961781]; POLR2K (BioGRID) [PMID 24981860]; POLR2L (BioGRID) [PMID 24981860]; POLR2M (IntAct/BioGRID) [PMID 24981860]; PPP4R3A (IntAct/BioGRID) [PMID 26496610]; PRM2 (BioGRID) [PMID 33961781]; PSENEN (BioGRID) [PMID 33961781]; QPRT (IntAct/BioGRID) [PMID 26186194, 28514442, 33961781]; RAD18 (BioGRID) [PMID 31076518]; RAF1 (BioGRID) [PMID 36244648]; RECQL5 (BioGRID) [PMID 24981860]; RNGTT (BioGRID) [PMID 24981860]; RNPS1 (BioGRID) [PMID 33961781]; RPA1 (BioGRID) [PMID 24332808]; RPA2 (BioGRID) [PMID 24332808]; RPA3 (BioGRID) [PMID 24332808]; RPAP2 (BioGRID) [PMID 24981860]; RPL35A (BioGRID) [PMID 33961781]; RPL36 (BioGRID) [PMID 33961781].
SCAF4 interacts with RPL4 (BioGRID) [PMID 33961781]; RPLP0 (BioGRID) [PMID 33961781]; RPRD1A (BioGRID) [PMID 24981860]; RPRD1B (BioGRID) [PMID 24981860]; RPRD2 (BioGRID) [PMID 24981860]; RRS1 (BioGRID) [PMID 33961781]; SCAF1 (BioGRID) [PMID 24981860]; SELENBP1 (BioGRID) [PMID 22939629]; SH3BGRL (BioGRID) [PMID 22939629]; SLC13A2 (IntAct/BioGRID) [PMID 28514442]; SNRNP40 (BioGRID) [PMID 37689310]; SNRNP70 (BioGRID) [PMID 29802200]; SNRPA (BioGRID) [PMID 35271311]; SNRPB (BioGRID) [PMID 35271311]; SNRPC (BioGRID) [PMID 35271311]; SNRPF (BioGRID) [PMID 35271311]; SP7 (IntAct/BioGRID) [PMID 35140242]; SPTY2D1 (BioGRID) [PMID 22939629]; SRPK2 (IntAct/BioGRID) [PMID 32707033, 33961781]; SRPK3 (IntAct/BioGRID) [PMID 32707033]; SSRP1 (BioGRID) [PMID 35271311]; SUCLG2 (BioGRID) [PMID 22939629]; SUMO1 (BioGRID) [PMID 33961781]; SUPT5H (BioGRID) [PMID 29395067, 35271311]; SUPT6H (BioGRID) [PMID 24981860].
SCAF4 interacts with SVIL (BioGRID) [PMID 22939629]; TLE3 (BioGRID) [PMID 37689310]; TNIP2 (BioGRID) [PMID 27609421]; TNPO3 (BioGRID) [PMID 35271311]; TOP1 (BioGRID) [PMID 35271311]; TP63 (IntAct/BioGRID) [PMID 12692135]; TRIM67 (BioGRID) [PMID 36215168]; TRIM68 (BioGRID) [PMID 33961781]; TXNDC17 (BioGRID) [PMID 22939629]; UQCRFS1 (BioGRID) [PMID 22939629]; UQCRFS1P1 (BioGRID) [PMID 22939629]; VAPB (BioGRID) [PMID 22939629]; VCL (BioGRID) [PMID 22939629]; VDAC3 (BioGRID) [PMID 31536960]; VMA21 (BioGRID) [PMID 22939629]; WBP4 (IntAct/BioGRID) [PMID 16055720]; WWOX (BioGRID) [PMID 24550385]; ZNF287 (BioGRID) [PMID 33961781]; ZNF346 (BioGRID) [PMID 33961781]; ZRANB1 (BioGRID) [PMID 35944360].